Organism: Homo sapiens
Source: Harmonizome dataset HMDB Metabolites of Enzymes
Set type: metabolite
Association: protein-metabolite associations by manual literature curation
Measurement: association by literature curation

Genes (34):
MGLL, P4HB, APOC3, PNPLA3, CES1, APOB, LPL, DGAT2, CEL, PNLIP, CD36, LIPG, CPT1B, APOA1, MTTP, SLC27A1, MOGAT2, APOA5, CPT1A, LIPE, MOGAT1, LIPC, PNLIPRP1, APOE, LIPF,
CETP, PNLIPRP2, MOGAT3, PLB1, CPT2, APOA4, LIPA, PNPLA4, DGAT1

Gene set: TG(20:3(5Z,8Z,11Z)/18:3(6Z,9Z,12Z)/18:3(9Z,12Z,15Z))
Link: http://www.hmdb.ca/metabolites/HMDB51168
